Organism: Macaca mulatta
Source: Gene Ontology annotations
Aspect: biological process
Evidence codes: IEA electronic annotation

Genes annotated directly (1):
- MPZ (myelin protein zero): involved in, IEA

Further genes annotated to more specific terms (4):
WNT7A, OTOR, SULF1, SOX9

GO term: cell aggregation
The clustering together and adhesion of initially separate cells to form an aggregate. Examples include the clustering of unicellular organisms or blood cells in suspension and the condensation of mesenchymal cells during cartilage formation.
Identifier: GO:0098743
Parent terms: is a cellular process
Child terms with annotated genes: cartilage condensation (4)
